Organism: Homo sapiens
Source: ChEA3 tissue library, urinary
Content: genes co-expressed with the factor in samples of this tissue

Co-expressed genes (300):
ZNF761, ZNF525, ZNF28, ZNF765, ZNF154, ZNF564, POLR1HASP, ZC3H12B, VDAC1P8, HMGN2P46, ZNF345, TPTEP1, PKD2L2, MTERF1, RSU1P2, XKR5, SMIM8, ZNF605, RP1-283E3.4, DET1, SUGT1, ZNF816, LRRC37BP1, RP11-252A24.2, AC093642.5,
TMEM191C, CARD14, AC005154.7, STPG4, ZNF550, AC002429.5, GPR37L1, SLC71A3P, TMEM231, CTD-2554C21.2, GTF2IP12, ZNF611, ZNF19, CHRNB2, RP11-680E19.1, TIRAP, CHFR, RP11-849H4.2, DTWD1, TIMM23B, MRPS31P5, ZC3H10, ZNF845, RPL23AP87, INSL6,
C2orf92, LINC01347, SCIMP, SUGT1P3, ZNF600, ADAT1, ZNF778, RP11-504P24.3, ADAMTS7P4, SENP8, ZC3H6, ZNF969P, UBE2Q2P1, NKAPP1, RP3-449O17.1, TAOK1, CSNK1G1, ATP6AP1L, RP11-381O7.3, DUSP19, ZNF790, TPTE2P2, SPDYE15, PGA4, PARGP1,
ZNF518A, RP11-515E23.1, GTF2IP7, NBPF1, TRMT44, USP3, FAM231D, ZNF785, FER1L5, GAN, C10orf143, ZNF549, SSUH2, ZNF470, ZNF596, CC2D2B, BEAN1, SETMAR, CATSPERB, ZNF137P, CA5B, ADAM20, CCDC32, MKRN3, NBPF3,
ZPR1P1, CROCCP3, IFT38, LINC00680, SLC25A51, ZNF718, ZNF286B, RP11-43F13.1, ACYP2, WHAMMP3, FBXO24, MOCS3, GUCY2C, GUSBP2, LILRA5, SLC9A7, RP11-15H20.8, KIF27, WASHC2EP, RCAN3, MCPH1, METTL15, AC025335.1, USP6NL, RP11-113D6.10,
RP11-69H7.2, NYAP2, RAB40A, LIMD1, AC007875.2, MLIP, ALG10, RAD9B, HAPSTR1, ZNF702P, IQCH, AC129778.2, ZNF555, SERHL2, ZNF321P, LRRC37B, LINC00674, ZNF23, ZNF468, ZNF273, UHRF2P1, ADAM20P1, C20orf204, SPDYE1, ZNF876P,
ERCC4, NUTM2B, SMIM31, ZNF839, RP11-33B1.1, HEATR4, FAM153B, ZNF808, RP11-6B6.3, APOBEC3F, AC006116.20, BMS1P2, TPTE2P6, SKINT1L, ZNF788P, TTC6, LRRC8B, RP11-466F5.6, CCDC180, ZNF417, GRM5, JRK, UBOX5, RP11-1023L17.1, IQANK1,
CTD-2331H12.8, RP11-295P9.13, APOBEC3G, RP11-848P1.9, ZFP90, RP11-52B19.10, RFX4, BMS1P3, GHRL, TAS2R12P, CHST6, ZNF583, PDXDC2P, SHQ1, CEP164P1, NUDT3, FBXL13, ZNF578, SLC35A3, HLA-L, P2RX7, KIAA1614, SBF2, HTR2A, OR2C3,
MISFA, KIF28P, SPDYE5, RP11-507M3.1, HAUS2, ZNF699, SPECC1L-ADORA2A, SYT16, NANOS1, TAB3, DLEU1, CH17-472G23.2, RP11-686G8.1, OAZ3, SLX4, RP11-353N4.5, RP11-646I6.3, CD33, PGAM1P5, CCDC200, TBC1D26, VENTX, ZNF705A, RP11-308D16.2, AF011889.5,
GRM3, RP11-419C5.2, BMS1P1, ADAD2, ZNF705EP, HMGN2P35, CTD-2311M21.2, TPM3P9, GPR79P, RNF103, EFCAB11, SRARP, RP11-15B24.5, NFATC3, ZNF551, RP11-401E9.3, OR7E12P, SYNE4, TAF1, DCP1A, PIGL, AC068279.3, ANOS2P, RP11-345P4.6, AC016582.2,
SLC50A1, AGAP5, ERVFRD-1, BCLAF3, FAM184B, RP11-495P10.10, BMS1P4, TSSK1B, RP5-1173I20.1, SLC30A5, ZNF490, MRPL35P3, FAM90A12, FRRS1L, ALKBH6, HSD17B13, KRTAP5-11, PFN1P4, TMEM260, RCL1, LINC00431, PDPK2P, ARK2N, RP11-618P13.1, SCG3,
CTD-2026D20.3, CCDC192, ZNF140, GANC, RP11-465B22.3, GLUD1P3, TDH, SIGLEC16, HSFY2, ADRA1A, RP11-697N18.3, KLRA1P, SUZ12P1, LILRA2, SEC22B, PFN1P8, TCTN2, GOLGA8R, LRRC37A6P, DNM1P51, LRRC37A17P, PKD1L3, ZNF141, ALX3, LMNTD1

Transcription factor: ZNF813 (zinc finger protein 813)
